# PMC10649670__F6

Organism: Homo sapiens
Source: Harmonizome dataset PFOCR Pathway Figure Associations 2024
Set type: pathway
Association: protein-pathway associations extracted from figures in published literature
Measurement: association by literature curation

Central illustration (Pathway Figure Optical Character Recognition, )

Genes (17):
- CXCL10 (C-X-C motif chemokine ligand 10)
- CXCR2 (C-X-C motif chemokine receptor 2)
- SPARC (secreted protein acidic and cysteine rich)
- CCL24 (C-C motif chemokine ligand 24)
- BMP4 (bone morphogenetic protein 4)
- XBP1 (X-box binding protein 1)
- SCG2 (secretogranin II)
- ADAMTS1 (ADAM metallopeptidase with thrombospondin type 1 motif 1)
- VEGFD (vascular endothelial growth factor D)
- ADM2 (adrenomedullin 2)
- CCL2 (C-C motif chemokine ligand 2)
- ITGB3 (integrin subunit beta 3)
- CXCR3 (C-X-C motif chemokine receptor 3)
- PGF (placental growth factor)
- THBS1 (thrombospondin 1)
- ADAMTS9 (ADAM metallopeptidase with thrombospondin type 1 motif 9)
- CCR3 (C-C motif chemokine receptor 3)

Study: PMC10649670
Link: https://pfocr.wikipathways.org/figures/PMC10649670__F6.html
